microRNA set: chaperone mediated protein folding independent of cofactor (GO:0051086)
Species: Homo sapiens
Database: miEAA, GO Annotations indirect mature

microRNAs (10):
- hsa-miR-144-3p
- hsa-miR-155-5p
- hsa-miR-193b-3p
- hsa-miR-3646
- hsa-miR-3671
- hsa-miR-4712-3p
- hsa-miR-539-5p
- hsa-miR-5680
- hsa-miR-5700
- hsa-miR-607
